# LAMP5+ RAB11FIP1+ Layer 1 GABAergic Neuron CL0000617

Organism: Homo sapiens
Source: Enrichr library Azimuth Cell Types 2021
Set type: marker genes of a cell type
Resource: https://azimuth.hubmapconsortium.org/

Genes (10):
CDH9 RELN KIRREL1 LAMP5 CACNA2D1 KIT RAB11FIP1 MYH11 CDH11 ADAMTS20
